Organism: Drosophila melanogaster
Source: Alliance of Genome Resources curated wild-type expression

Genes expressed here (1):
- sim (single-minded): (third instar larval stage, in situ reporter) PMID:21945234; (third instar larval stage, immunohistochemistry) PMID:21945234

Structure: DPMm3 lineage neuron
Any neuron (FBbt:00005106) that develops from some neuroblast DPMm3 (FBbt:00100585).
Identifier: FBbt:00100683
Synonyms: DPMm3 lineage neuron
Parent terms: is a anterior ectoderm derivative; is a CNS neuron
